Organism: Nakaseomyces glabratus CBS 138
Source: Candida Genome Database phenotype annotations

Genes whose perturbation gives this phenotype (58):
- AWP12 (beta strand repeat-containing protein): null, haploid, classical genetics PMID:40973158
- HIR3 (Hir3p): null, haploid, classical genetics PMID:29535147
- EPA6 (EPA6): null, haploid, classical genetics, reduced dissemination to kidney after anaerobic pre-culture of the fungus PMID:41405483
- TPO4 (Tpo4p): null, haploid, classical genetics PMID:33573089
- ISW2 (DNA translocase): null, haploid, classical genetics, 20-fold lower fungal load in kidney PMID:38632999
- MSS11 (Mss11p): null, haploid, classical genetics PMID:38239503
- DTR1 (Dtr1p): null, homozygous diploid, classical genetics PMID:29184852
- BAS1 (Bas1p): null, haploid, classical genetics PMID:29535147
- SNF2 (SWI/SNF catalytic subunit SNF2): null, haploid, classical genetics, 5- to 100-fold lower fungal load in kidneys, liver, and spleen PMID:38632999
- TEF3: repressible, haploid, classical genetics, reduced colony forming units in the kidneys of doxycycline-treated mice PMID:9782488
- ICS2 (Ics2p): null, haploid, classical genetics PMID:40973158
- TPO1_1: null, haploid, classical genetics PMID:27780306
- SKN7 (kinase-regulated stress-responsive transcription factor SKN7): null, haploid, classical genetics PMID:19693686
- HTZ1 (histone H2AZ): null, haploid, classical genetics, 2- to 10-fold lower CFUs recovered from kidneys, liver, spleen and brain ompared to wt-infected mice PMID:38743788
- AUS1 (ATP-binding cassette sterol transporter AUS1): null, haploid, classical genetics PMID:23448689
- SEF1 (Sef1p): null, haploid, classical genetics PMID:27795405
- ERG6 (sterol 24-C-methyltransferase): null, haploid, classical genetics, survival from 0% to nearly 50% PMID:39452706; null, haploid, classical genetics, survival increases from 0% to 25-30% PMID:39452621
- AWP13 (AWP13): null, haploid, classical genetics PMID:40973158
- TOP2 (DNA topoisomerase 2): repressible, haploid, classical genetics, reduced colony forming units in the kidneys of doxycycline-treated mice PMID:9782488
- CKB1 (casein kinase 2 regulatory subunit CKB1): null, haploid, classical genetics, survival at 58% after 14 days, compared to 25% for wt PMID:37891489
- CKB2 (casein kinase 2 regulatory subunit CKB2): null, haploid, classical genetics, survival at 58% after 14 days, compared to 25% for wt PMID:37891489
- STE20 (mitogen-activated protein kinase kinase kinase kinase STE20): null, haploid, classical genetics PMID:15164359
- BAG7 (GTPase-activating protein BAG7): null, haploid, classical genetics PMID:40973158
- IPT1 (inositolphosphotransferase): null, haploid, classical genetics, reduced kidney burden at 48 hpi PMID:35887407
- GCN4 (amino acid starvation-responsive transcription factor GCN4): null, haploid, classical genetics, kidney, spleen, and liver show reduced infection PMID:40677213; null, haploid, classical genetics, reduced infection of macrophages PMID:40677213
- INO2 (Ino2p): null, haploid, classical genetics PMID:29535147
- ERG25 (methylsterol monooxygenase): repressible, haploid, classical genetics, repressing PMID:35399500
- GVI51_E03465 (uncharacterized protein): null, haploid, classical genetics PMID:40973158
- SSR1: null, haploid, classical genetics, lower survival in mouse liver PMID:24987864
- SED1 (Sed1p): null, haploid, classical genetics PMID:40973158
- PDR1 (drug-responsive transcription factor PDR1): null, haploid, classical genetics, Fluconazole increased the lifespan of nematodes fed pdr1 mutant PMID:18385733
- CNA1: null, haploid, classical genetics PMID:22690377
- SET1 (histone methyltransferase SET1): null, haploid, classical genetics, reduced fungal burden in an organ-dependent manner PMID:36108742
- RIB1 (GTP cyclohydrolase II): null, haploid, classical genetics, reduced colonization of the kidney and brain; absence of mortality PMID:39404356; null, haploid, classical genetics PMID:35308400
- GAP1 (amino acid permease GAP1): repressible, haploid, classical genetics, repressing conditions (+doxycycline) PMID:36047937
- VPH2 (Vph2p): null, haploid, classical genetics PMID:30673768
- SET3 (histone-binding protein SET3): null, haploid, classical genetics, reduced fungal burden in an organ-dependent manner PMID:36108742
- VPS34 (phosphatidylinositol 3-kinase VPS34): null, haploid, classical genetics PMID:25223215
- STE12: null, haploid, classical genetics, attenuated fungal burden in the kidney during the invasive infection PMID:39475321; null, haploid, classical genetics PMID:14622417
- FPR3 (peptidylprolyl isomerase FPR3): null, haploid, classical genetics PMID:33722894
- SNF3 (glucose sensor): null, haploid, classical genetics PMID:26648919
- ICL1 (isocitrate lyase 1): null, haploid, classical genetics PMID:30808979
- HOG1 (mitogen-activated protein kinase HOG1): null, haploid, classical genetics, under high iron conditions PMID:38743788; null, haploid, classical genetics PMID:25772226
- SET5 (S-adenosylmethionine-dependent methyltransferase): null, haploid, classical genetics, reduced fungal burden in an organ-dependent manner PMID:36108742
- ATP22 (Atp22p): null, haploid, classical genetics, lower CFU counts in brain, spleen, liver, and kidney PMID:38242855
- GAL11A (GAL11A): null, haploid, classical genetics, Fluconazole increased the lifespan of nematodes fed gal11a mutants PMID:18385733
- ADA2 (chromatin-binding transcription regulator ADA2): null, haploid, classical genetics PMID:29535147
- AFT1 (DNA-binding transcription factor AFT1): null, haploid, classical genetics PMID:27795405
- RAM2 (bifunctional protein farnesyltransferase/protein geranylgeranyltransferase): repressible, haploid, classical genetics PMID:21204938
- HAA1 (Haa1p): null, haploid, classical genetics PMID:40973158
- GCN2 (serine/threonine-protein kinase GCN2): null, haploid, classical genetics, reduced infection of macrophages PMID:40677213
- CNB1 (calcineurin regulatory subunit B): null, haploid, classical genetics, significantly decreased colonization of liver, spleen and kidney PMID:20100876; null, haploid, classical genetics PMID:22690377
- ATG1 (serine/threonine protein kinase ATG1): null, haploid, classical genetics PMID:30761093
- TPO1_2 (MFS transporter): null, haploid, classical genetics PMID:27780306
- HAP5 (Hap5p): null, haploid, classical genetics, mutant shows decreased albumin-augmented pathogenicity PMID:34710198
- VPS15 (ubiquitin-binding serine/threonine protein kinase VPS15): null, haploid, classical genetics PMID:25223215
- SET4 (Set4p): null, haploid, classical genetics, reduced fungal burden in an organ-dependent manner PMID:36108742
- ATH1 (alpha,alpha-trehalase ATH1): null, haploid, classical genetics PMID:33146242

Phenotype: virulence: decreased
The ability to cause disease in another organism.
